Relations of Homo sapiens GPHB5 in MSigDB transcription factor motif sets, through Pathway Commons

GPHB5 has its expression controlled by FOXO4; LEF1; PBX1; PITX2; STAT1; STAT2; TCF3; ZIC3.